Organism: Rattus norvegicus
Source: Gene Ontology annotations
Aspect: biological process
Evidence codes: IBA biological aspect of ancestor; IEA electronic annotation; ISO sequence orthology

Genes annotated directly (5):
- Ctu1 (cytosolic thiouridylase subunit 1): involved in, IBA
- Mpst (mercaptopyruvate sulfurtransferase): involved in, IBA
- Mocs3 (molybdenum cofactor synthesis 3): involved in, IEA; ISO
- Urm1 (ubiquitin related modifier 1): involved in, ISO
- Ctu2 (cytosolic thiouridylase subunit 2): involved in, IBA

Further genes annotated to more specific terms (1):
Trmu

GO term: tRNA wobble position uridine thiolation
The process in which a uridine residue at position 34 in the anticodon of a tRNA is post-transcriptionally thiolated at the C2 position. This process involves transfer of a sulfur from L-cysteine to position C2 by several steps.
Identifier: GO:0002143
Synonyms: tRNA wobble uridine thiolation; wobble position s2U biosynthesis
Parent terms: is a tRNA wobble uridine modification; is a tRNA thio-modification
Child terms with annotated genes: mitochondrial tRNA wobble position uridine thiolation (1)
